Organism: Saccharomyces cerevisiae
Source: YeastCyc, ConsensusPathDB

Genes (6):
ACS1, ACS2, ADH1, ADH2, ADH3, ADH5

Pathway: ethanol degradation II
